Gene-disease associations from all sources, text mining included, DisGeNET
Organism: Homo sapiens

MICROCEPHALY 9, PRIMARY, AUTOSOMAL RECESSIVE: CEP152
MICROCEPHALY AND CHORIORETINOPATHY, AUTOSOMAL RECESSIVE, 1: TUBGCP6
MICROCEPHALY AND CHORIORETINOPATHY, AUTOSOMAL RECESSIVE, 2: PLK4
MICROCEPHALY AND CHORIORETINOPATHY, AUTOSOMAL RECESSIVE, 3: TUBGCP4, TP53BP1
MICROCEPHALY, AMISH TYPE (disorder): SLC25A19
MICROCEPHALY, CATARACTS, IMPAIRED INTELLECTUAL DEVELOPMENT, AND DYSTONIA WITH ABNORMAL STRIATUM: KCNA4
MICROCEPHALY, CONGENITAL CATARACT, AND PSORIASIFORM DERMATITIS: MSMO1
MICROCEPHALY, EPILEPSY, AND DIABETES SYNDROME: IER3IP1, COL12A1
MICROCEPHALY, FACIAL DYSMORPHISM, RENAL AGENESIS, AND AMBIGUOUS GENITALIA SYNDROME: CTU2
MICROCEPHALY, GROWTH RESTRICTION, AND INCREASED SISTER CHROMATID EXCHANGE 2: TOP3A
MICROCEPHALY, POSTNATAL PROGRESSIVE, WITH SEIZURES AND BRAIN ATROPHY: MED17
MICROCEPHALY, PRIMARY AUTOSOMAL RECESSIVE, 2 (disorder): WDR62
MICROCEPHALY, PRIMARY AUTOSOMAL RECESSIVE, 7 (disorder): STIL, CENPJ, WDR62
MICROCEPHALY, PROGRESSIVE, WITH SEIZURES AND CEREBRAL AND CEREBELLAR ATROPHY: QARS1
MICROCEPHALY, SEIZURES, AND DEVELOPMENTAL DELAY: PNKP, XRCC6P5
MICROCEPHALY, SEIZURES, SPASTICITY, AND BRAIN CALCIFICATIONS: PCDH12
MICROCEPHALY, SHORT STATURE, AND IMPAIRED GLUCOSE METABOLISM 1: TRMT10A
MICROCEPHALY, SHORT STATURE, AND IMPAIRED GLUCOSE METABOLISM 2: PPP1R15B
MICROCEPHALY, SHORT STATURE, AND LIMB ABNORMALITIES: DONSON
MICROCEPHALY, SHORT STATURE, AND POLYMICROGYRIA WITH OR WITHOUT SEIZURES: RTTN, FIG4
MICROCEPHALY, SHORT STATURE, AND POLYMICROGYRIA WITH SEIZURES: RTTN
MICROCORNEA, MYOPIC CHORIORETINAL ATROPHY, AND TELECANTHUS: ADAMTS18
MICROHYDRANENCEPHALY: NDE1
MICROPHTHALMIA, ISOLATED 2: VSX2
MICROPHTHALMIA, ISOLATED 4 (disorder): GDF6
MICROPHTHALMIA, ISOLATED 6: PRSS56
MICROPHTHALMIA, ISOLATED 7: GDF3
MICROPHTHALMIA, ISOLATED 8: ALDH1A3
MICROPHTHALMIA, ISOLATED, WITH COLOBOMA 10: RBP4, FFAR4
MICROPHTHALMIA, ISOLATED, WITH COLOBOMA 5 (disorder): SHH
MICROPHTHALMIA, ISOLATED, WITH COLOBOMA 6: GDF3, GDF6
MICROPHTHALMIA, ISOLATED, WITH COLOBOMA 7: ABCB6, PAX6, YAP1
MICROPHTHALMIA, ISOLATED, WITH COLOBOMA 8: STRA6
MICROPHTHALMIA, ISOLATED, WITH COLOBOMA 9: TENM3
MICROPHTHALMIA, SYNDROMIC 11: VAX1
MICROPHTHALMIA, SYNDROMIC 12: RARB
MICROPHTHALMIA, SYNDROMIC 13: HMGB3
MICROPHTHALMIA, SYNDROMIC 6 (disorder): BMP4
MICROPHTHALMIA, SYNDROMIC 8: SNX3
MICROPHTHALMIA/COLOBOMA AND SKELETAL DYSPLASIA SYNDROME: MAB21L2, LRBA
